Organism: Mus musculus
Source: miEAA, miRTarBase mature

microRNAs (22):
- mmu-miR-122-5p
- mmu-miR-124-3p
- mmu-miR-128-3p
- mmu-miR-1b-5p
- mmu-miR-297b-3p
- mmu-miR-320-3p
- mmu-miR-329-3p
- mmu-miR-342-3p
- mmu-miR-362-3p
- mmu-miR-377-3p
- mmu-miR-466a-3p
- mmu-miR-466b-3p
- mmu-miR-466c-3p
- mmu-miR-466d-3p
- mmu-miR-466e-3p
- mmu-miR-466f-3p
- mmu-miR-466i-3p
- mmu-miR-466m-3p
- mmu-miR-466o-3p
- mmu-miR-466p-3p
- mmu-miR-467g
- mmu-miR-717

microRNA set: E2f1
